Organism: Homo sapiens
Source: Orphanet rare diseases and associated genes

Associated genes (2):
- DCTN1 (dynactin subunit 1): disease-causing germline mutation(s), PMID:12627231
- SLC5A7 (solute carrier family 5 member 7): disease-causing germline mutation(s), PMID:23141292

Disease: Distal hereditary motor neuropathy type 7
A rare, slowly progressive genetic peripheral neuropathy characterized by distal atrophy and weakness affecting the upper limbs (with a predilection for the thenar eminence) and subsequently the lower limbs, associated with uni- or bilateral vocal cord paresis leading to hoarse voice and breathing difficulties, and facial weakness.
Identifier: ORPHA:139589
Parent terms: is a Autosomal dominant distal hereditary motor neuropathy
